Organism: Homo sapiens
Source: Harmonizome dataset MiRTarBase microRNA Targets
Set type: microRNA
Association: target gene-microRNA associations from low-throughput or high-throughput microRNA targeting studies
Measurement: association by data aggregation

Genes (883):
MAGEF1, TMED2, ZNF687, PKD1, OSBPL11, TUBA1B, ALDOC, DDX11, CPSF4, NUP62, WDR1, CCT8, ENTPD6, TLE1, RHBDL3, DLG3, ZNF784, RNPS1, BACH2, NMT1, RPA3, PGAM4, ESRRA, SSH1, EIF4A1,
HELLS, CCNF, TCF3, THRAP3, MRPL38, LARP1, TMEM33, GNPTAB, DPM3, SUV39H1, RAPGEF2, WBP1L, LONRF2, BIRC6, SMARCA2, POPDC1, RPL23, TIMM50, DNAAF5, VIM, HNRNPK, LIG1, PRRC2B, ZDHHC7, ZZEF1,
CBFB, ESPL1, PTPN21, DIAPH1, ZNF263, PPIF, FBXO28, STK40, TMUB1, ITPRIPL2, SHKBP1, WDR4, MORC2, ALYREF, ITGA8, RALGDS, SYPL1, PFDN2, LAMTOR2, RPA1, ABCF1, SIRPA, EPHA7, CORO1A, DENR,
VANGL1, APBA2, MAP3K2, XRCC6, PSMD13, LCOR, HIPK2, SERINC3, EXOC2, CAMSAP3, ZCCHC12, SLC4A2, SGMS2, HNRNPU, TRIP12, ZNF33A, SYPL2, ASPNAT, EP400, HACD3, ANP32A, PCNT, MRPL46, SOCS4, DCTPP1,
YIPF3, TIAM1, EBP, PSMD2, PROSER1, SDHC, LDLRAP1, GADD45GIP1, PRDM16, BCAT2, SMARCC2, LRRC8D, CANX, PTGFRN, NOLC1, HSP90AB1, TPT1, PELP1, RAB23, ZFYVE9, MMUT, PPP1R14B, SNRPD1, PHKG2, MAPKAPK2,
ZBTB4, SPCS3, ATXN7L3, CLCC1, CSNK2A1, ABLIM1, SRRM2, VPS18, TBC1D31, LRRC37A2, HEATR1, DDX23, MRPL21, UBA1, SDK1, WWP2, PTPRK, GAPDH, FBXL19, PITPNA, KLHL42, CHMP2A, RANBP10, RPL7A, TMCO4,
GATAD2A, SSR3, KLHL8, CHST15, PLEKHB2, MRPL23, TRAP1, HERPUD1, KAT2A, ARHGAP22, SEPTIN2, TEDC2, GALK1, MYO1D, MRFAP1, IDH3B, MRPS15, RBAK, DEDD, RARA, RPL21, H2AC18, CTNND1, NXF1, YWHAZ,
CAPN15, PA2G4, RPL36AL, ILF2, PAFAH1B2, UBE2F, FAM53B, CTNNA1, TCP1, MORF4L1, ALDH1B1, RTCA, PSMB7, NKX2-5, HNRNPC, NUP50, POLR2B, HGSNAT, PDS5A, LINC02693, TPST2, CYC1, MANBAL, WDR5, NR1I2,
PRELID3A, MED8, PPP6R3, GLUL, TPR, CTSZ, EIF3M, ZC3HAV1, GDF11, EMD, SSR2, RTL8A, CEP250, HMGCR, DST, HOXC4, KPNA6, HLA-A, RBM15B, CHRNA5, DYNC1H1, CTCF, NOC2L, PRKAB2, NAF1,
FKBP4, RPL36, MAGED1, CHD7, RBM8A, KPNB1, CTDSP2, CCAR2, DDX19A, FURIN, RALBP1, TONSL, SLK, CDK6, HDAC1, HNRNPA2B1, NOP2, DHODH, H4C15, DNM1L, CERK, BCOR, NIP7, LSM12, FAM107B,
PWWP2A, BAG5, DAZAP1, CDH2, BCLAF1, SIL1, NCLN, SHMT2, FAM13A, EXOC8, SOX8, WDR33, BTN3A2, ASNS, PTP4A2, PRRC2A, TUSC2, NDUFAB1, PCBP2, EIF3B, RHBDF2, TCOF1, E2F4, SHPK, COL4A2,
H4C2, NSD1, RADIL, SF3B1, UBA52, ABT1, PFDN6, PRKCD, RCC2, NCOR1, CBS, ANO6, KIRREL1, RGMA, PSMF1, PPP4C, WSB2, SF3A3, SNRNP70, XYLT2, ZNF146, CNOT10, LRRC41, BUB3, MAZ,
AP2B1, PDCD5, RAN, UBN1, H3C15, TOMM7, RNF149, UBE2C, ALDH1A2, LRP12, PDCD11, MYO9A, YBX1, PBX3, ATP5IF1, MTHFD1L, EPDR1, LRBA, TPRN, ARF1, TAF15, IRF2BP2, HOXC13, RFX3, TROAP,
ARPC5L, MACF1, SLC30A1, GNAS, RPL29, TBCB, UQCRFS1, RRP1B, TMEM115, PRDX4, BAG6, UBE2G2, PNMA2, DBN1, ATP7B, H2BC18, CBX6, SERBP1, TENT2, RNF185, H2BC21, TRAPPC10, OGFOD1, NMNAT2, SAR1A,
ACTMAP, SMARCA4, MAD2L1BP, ABCC1, PCNA, ELAC2, SDE2, LAMP1, KLHL11, HOOK3, STAT1, TAF6, WDR6, MBD1, DRG1, MRPS18B, PABPN1, SCARA3, USP19, TOMM40, RPS15, CCND2, DPP3, AP3D1, CTC1,
EEF1A1, SLC38A7, ATN1, KLHL22, BRD2, AKAP8L, ANKRD11, GART, PABPC4, FLNA, COG4, NRBP1, NBR1, DNM1, IPO13, HK1, HLA-B, GOLGA2, MSTO1, OGG1, DPH2, PLOD2, CLN6, CD99, EIF3D,
SART1, MDH2, PTMA, FREM2, PRPSAP1, SRCAP, HNRNPA0, NCAPD2, PDGFC, KHDRBS1, USP28, PLXNB2, ALDOA, HEATR6, MKI67, ENAH, IMPDH1, SUPT16H, EPN2, NSD2, ZNF235, PTPRU, JUP, RPL7L1, SMOX,
TACO1, ATP5F1E, EP300, RPP30, NRIP1, HMGXB3, SEC16A, FOXK1, PRICKLE4, FSTL1, LUZP1, HS6ST1, EIF4G1, FOXO4, RPS3, ATP13A2, TCERG1, EXOC7, HNRNPL, POLR2A, WIPI2, DDX55, TM9SF1, FBN2, WTIP,
SLC25A1, ELOVL6, MCM10, RRP1, HNRNPR, NECTIN1, MEGF8, MARS1, SIPA1L3, CUEDC2, HECTD3, VPS72, CAMLG, RPS17, IFRD2, MED13L, RPL15, VARS1, ITGA7, SCARB1, FOXO3, SLC16A1, H4C16, BICD2, ELF4,
CIC, MID1IP1, FKBP15, EDF1, EDC3, SLC1A4, KIAA1191, PDRG1, ZNF711, ZNF837, CD2BP2, AP3M1, SPEN, REEP4, RTEL1, H2BC11, HIPK1, LDHB, TMPO, P4HB, MAU2, SPAG7, CDC34, UBC, VPS4A,
NDUFA10, ILF3, MAP7D1, RPL3, PVR, IRS4, RPL9, SEPHS1, CCDC142, ZFYVE27, PHTF1, NUDT9, VDAC1, MOGS, PIN4, NR1H2, NUPR1, NEK9, TAGLN2, APBA3, GRPEL2, NPTX1, MACROH2A1, SUPT6H, NUDT16,
MLH3, KDELR1, MAP1A, FNBP1, LMNA, DVL3, MXI1, FOXN4, INTS1, PGAM1, PANK2, SYK, PEX14, IGF2BP1, DCAF12, COMMD2, KIF14, UBA6, CDC6, TM9SF2, ALKBH5, AKTIP, PIM3, FASN, PRR14L,
CCDC127, RAB11FIP1, RPSA, TNPO2, ALDH2, DAP3, PODXL2, HSPA1B, SMG1, TUBB, MTSS2, TUBA1A, NRDC, NDUFS1, CTPS1, OGFR, MT-ATP6, BLTP1, THOC5, HRAS, THUMPD3, EZR, HDLBP, TUT1, BSDC1,
GNL3, AFF1, TSLIG3A, ZER1, EWSR1, MPP2, HNRNPF, RPL5, IL6ST, RPN2, PLBD2, CLSPN, GINS2, ABCD1, MT-CO1, THG1L, GTF3C1, UBXN1, MRPL54, USP36, PPP1CB, NUCLEOLIN, ZC3H3, PHETA1, ACAD9,
FN1, ATRX, UBR3, MSN, ACOX1, YDJC, PIP5K1A, RAPGEF1, PLEC, MBOAT7, RPL37A, MDC1, USP7, HCFC1, TMSB10, VIRMA, HNRNPA1, TUFM, DESI1, HMGN4, ATP2B1, PSMD8, ATP5F1B, DGKE, MTA2,
CCHCR1, CUL4A, KIFC2, IMPDH2, CLPP, TATDN2, NBPF15, GIGYF1, PSAP, CHD4, BCKDK, AGO1, NONO, COCH, RNF25, ASB8, PPP1R10, PLXNA1, FAM120A, FUS, SF3A1, NOMO3, LRPAP1, ASB3, PRR12,
HNRNPM, DIDO1, MTG1, DNM2, NPRL3, HDGF, SALL2, MATR3, CCDC180, GADD45A, TMEM132A, PRR3, PUM2, KIF2A, ZNF609, GANAB, MCL1, PQBP1, SF3B3, H2BC8, NACA, RAB5B, PCNX3, KMT2C, RPL31,
CARD19, PHGDH, RNF19A, KRABD3, PPIL1, GDE1, CLTC, CHAMP1, PARP1, YY1, EBNA1BP2, ASB6, CHD8, PKN3, THOP1, UGGT1, TUBB2B, UQCR11, HSPA4, CDCA4, SEMA3E, MYO19, PRDX2, YTHDF2, PCCB,
TRIP10, CHD5, SUPT20H, KHSRP, BTG3, CHERP, GOSR1, EIF2B3, MARCKSL1, PRPF8, RPS12, RAD51D, ACTN4, LRRC42, UVRAG, EEF2, ENO1, SYVN1, HNRNPAB, CIZ1, ISLR2, IREB2, KDM4B, GLA, NACC1,
TPM3, ACTN1, CDC37, PGM2L1, SMC3, RAD23A, COA7, STOML2, ACADVL, TRAFD1, RAVER2, YIPF6, WDR62, RECQL4, ST3GAL2, ST14, GTF3C4, PDXDC1, CPT1C, U2AF2, BTN3A3, BLTP2, GPSM1, FUBP1, MCM3AP,
PAF1, MYH14, LSM14A, EHMT1, HADHA, H2AC21, ARHGAP19, PTBP1, H2AZ2, DIXDC1, MRPS12, COA8, APEH, C9orf78, HDAC7, CNOT1, CKAP4, IRF2BPL, CWC22, PPP2R5D, DPH7, HYOU1, PEF1, FYCO1, DXO,
RPS2, PPP5C, TIMELESS, RASAL3, AARS1, DNAJA2, SPTBN1, EFCAB14, COL6A1, NKAPD1, RPL7, MCM2, AKAP11, POMK, H2BC5, SLC7A2, JARID2, WNK1, RBM10, SEMA7A, SALL3, CEP152, SMDT1, ZFYVE16, POLR3H,
SMC1A, POLG, FLCN, BEX4, ADAMTS1, CDC7, PDCD7, MSH6, CCND3, SARAF, RALGAPB, MAGOH, ANKRD36B, ARRB2, TBP, KMT2D, NR2C2, CCDC137, SEC61A1, GGA3, TJP1, EHMT2, CDKN2A, SEPHS2, MIER3,
PFKP, AQP3, SF3B2, PPP1R15B, UHRF1, RPL13, CDK20, PRNP, GRK3, FBXL14, IMMT, DLST, SAE1, TNRC18, C12orf57, SEC24C, HSPA9, EZH1, ERLIN1, NUBP1, FRAT2, CACFD1, UNKL, MOV10, SFPQ,
DNAJC9, MAPKAPK5, NTRK3, TRIR, SOCS7, TMEM126B, HEXA, CDC42EP1, HSPA8, LENG8, LMTK2, DLAT, TRPC1, ADCK2, H1-0, TLE3, POLR1A, EIF3C, TECR, TPI1, SLCO4C1, TYMS, CNP, IARS1, DDX42,
DNAJC10, CELSR1, DDIT4, REXO4, CCT7, UBB, SVIL, STK35

Gene set: hsa-miR-615-3p
Link: http://mirtarbase.mbc.nctu.edu.tw/php/detail.php?mirtid=MIRT007027
